# L-serine transmembrane transporter activity

Organism: Escherichia coli K-12
Source: Gene Ontology annotations
Aspect: molecular function
Evidence codes: EXP inferred from experiment; IDA direct assay; IEA electronic annotation; IMP mutant phenotype

Enables the transfer of L-serine from one side of a membrane to the other. L-serine is the L-enantiomer of 2-amino-3-hydroxypropanoic acid.

Genes annotated directly (4):
- sdaC (L-serine:H(+) symporter): enables, IMP PMID:8026499
- sstT (serine/threonine:Na(+) symporter): enables, IDA PMID:12097162
- tdcC (threonine/serine:H(+) symporter TdcC): enables, EXP PMID:2115866; IMP PMID:2115866; IEA
- thrP (threonine/serine:H(+) symporter ThrP): enables, IDA PMID:37025642

Identifier: GO:0015194
Parent terms: is a L-amino acid transmembrane transporter activity
